# metalloendopeptidase inhibitor activity

Organism: Caenorhabditis elegans
Source: Gene Ontology annotations
Aspect: molecular function
Evidence codes: IBA biological aspect of ancestor; IEA electronic annotation

Binds to and stops, prevents or reduces the activity of metalloendopeptidases, enzymes that catalyze the hydrolysis of nonterminal peptide bonds in a polypeptide chain and contain a chelated metal ion at their active sites which is essential to their catalytic activity.

Genes annotated directly (2):
- timp-1 (NTR domain-containing protein): enables, IEA; IBA
- cri-2 (Putative metalloproteinase inhibitor tag-225): enables, IEA; IBA

Identifier: GO:0008191
Parent terms: is a endopeptidase inhibitor activity
